Gene list: VML muscle(WBbt:0008256)
Species: Caenorhabditis elegans
Database: WormEnrichr library Anatomic Associations WormBase 2018
Set type: genes associated with an anatomical structure

Genes (12):
- cwn-1 (Protein Wnt-1)
- efn-2 (Ephrin RBD domain-containing protein)
- egl-18 (Putative transcription factor egl-18)
- egl-20 (Protein Wnt)
- elt-6 (Transcription factor elt-6)
- fkh-2 (Forkhead box protein fkh-2)
- fozi-1 (Formin-homology and zinc finger domains protein 1)
- hlh-1 (Myoblast determination protein 1 homolog)
- hlh-8 (Twist-related protein)
- lin-12 (lin-12/Notch intracellular domain)
- pes-1 (Forkhead box protein pes-1)
- pha-1 (F-box domain-containing protein;FTH domain-containing protein)
